resistance to chemicals: increased (enfumafungin)
Saccharomyces cerevisiae S288C, Saccharomyces Genome Database phenotype annotations

Parent terms: is a resistance to chemicals: increased

Genes whose perturbation gives this phenotype (1):
- FKS1 (1,3-beta-D-glucan synthase): unspecified, classical genetics, >30 fold increase in the MIC value, relative to an MIC value of ~0.07 μg/ml for wt cells PMID:41639077
